# Presbycusis

Organism: Mus musculus
Source: miEAA, MNDR mature

microRNAs (9):
mmu-miR-181c-5p mmu-miR-181a-5p mmu-miR-181d-5p mmu-miR-29a-3p mmu-miR-183-5p mmu-miR-181c-3p mmu-miR-181b-5p mmu-miR-34a-5p mmu-miR-181d-3p
